Gene list: catchup
Species: Homo sapiens
Database: Harmonizome dataset GeneRIF Biological Term Annotations
Set type: biological term
Association: gene-biological term associations from literature-supported statements describing functions of genes
Measurement: association by literature curation

Genes (7):
- ACE (angiotensin I converting enzyme)
- GHR (growth hormone receptor)
- GHRL (ghrelin and obestatin prepropeptide)
- H19 (H19 imprinted maternally expressed transcript)
- IGF1 (insulin like growth factor 1)
- IGFBP1 (insulin like growth factor binding protein 1)
- NR3C1 (nuclear receptor subfamily 3 group C member 1)
